Set: apicoplast
Species: Homo sapiens
Database: Harmonizome dataset COMPARTMENTS Text-mining Protein Localization Evidence Scores
Description: The plastid organelle found in apicomplexans. (Gene Ontology, GO_0020011)
Set type: cellular component
Association: protein-cellular component associations from automated text-mining of biomedical literature
Measurement: association by text-mining

Genes (91):
FDXR, NDUFAB1, LIPT1, RPS9, GLRXP3, OXSM, LIPJ, LIAS, ALAD, PLA2G15, EARS2, HAGH, MORN1, TXNRD3, SELENOT, IARS2, COG8, SLC20A1, MCAT, FASN, KLHL27, UROS, GLO1, GFM1, SELENOK,
GCAT, MBOAT2, CDKN3, SHMT2, DHPS, PKLR, SPAG1, PKM, TARS1, ELOVL6, UPRT, IARS1, MYOF, GGPS1, FMN2, ATG3, RPL14, SHMT1, UROD, PGLS, OSGEP, DECR1, RPL4, PROK2, YME1L1,
PRIMA1, PI3, CLPB, GK, GLUD1, AARS1, TP53INP1, POTEI, ACT, POTEF, DERL1, EEF1A1, RPL22, PRIM1, ACSS2, HMBS, KARS1, ACTG2, CLPP, KDELR1, ACTA2, DHODH, CARS1, CFD, DBI,
STX6, GSTA3, GSTA2, GSTA4, GSTA1, CFH, SELENOS, DLD, MDH1, HSPD1, FES, TXN, TPI1, PCK1, PCK2, HSPA4
